Organism: Homo sapiens
Source: SynGO

Annotated genes (4):
- KCNA1 (potassium voltage-gated channel subfamily A member 1): PMID 8126562 (nonneuron, patchclamp, overexpression)
- KCNA2 (potassium voltage-gated channel subfamily A member 2): PMID 12777451 (intacttissue, patchclamp, none)
- KCNC4 (potassium voltage-gated channel subfamily C member 4): PMID 12592408 (nonneuron, patchclamp, overexpression)
- KCND2 (potassium voltage-gated channel subfamily D member 2): PMID 17582333 (intacttissue, cultneuron, patchclamp, overexpression)

Synaptic term: voltage-gated ion channel activity involved in regulation of postsynaptic membrane potential
GO term: GO:1905030
